Organism: Rattus norvegicus
Source: Rat Genome Database, Mammalian Phenotype annotations

Genes whose perturbation gives this phenotype (2):
- Mmp2 (matrix metallopeptidase 2): PMID:37643020
- Add3 (adducin 3): PMID:32029431

Phenotype: decreased vascular permeability
reduced or slower ability of the blood vessels to permit the passage of substances such as fluid, heat, or gases
Identifier: MP:0003071
Synonyms: reduced vascular permeability
Parent terms: is a abnormal vascular permeability
